Cell type: Fibroblast, Brain, Pituitary neuroendocrine tumor
Species: Homo sapiens
Database: CellMarker 2.0
Cell Ontology: CL:0000057
Papers: Single-cell transcriptome and genome analyses of pituitary neuroendocrine tumors. Neuro-oncology 2021 (PMID 33908609)
Tissue: Brain
Condition: Pituitary neuroendocrine tumor

Marker genes (2):
- COL3A1 (collagen type III alpha 1 chain): experiment (PMID 33908609)
- LUM (lumican): experiment (PMID 33908609)
